microRNA set: SNORD17
Species: Homo sapiens
Database: miEAA, NPInter mature

microRNAs (23):
- hsa-miR-144-3p
- hsa-miR-151a-3p
- hsa-miR-152-3p
- hsa-miR-199a-5p
- hsa-miR-199b-5p
- hsa-miR-214-5p
- hsa-miR-216a-3p
- hsa-miR-221-3p
- hsa-miR-27b-3p
- hsa-miR-296-3p
- hsa-miR-3129-5p
- hsa-miR-329-3p
- hsa-miR-346
- hsa-miR-362-5p
- hsa-miR-3681-3p
- hsa-miR-370-3p
- hsa-miR-384
- hsa-miR-485-3p
- hsa-miR-493-5p
- hsa-miR-6884-5p
- hsa-miR-6893-3p
- hsa-miR-7-2-3p
- hsa-miR-96-5p
